Organism: Danio rerio
Source: Alliance of Genome Resources curated wild-type expression
Aspect: zebrafish anatomy

Genes expressed here (7):
- drgx (dorsal root ganglia homeobox): (Larval:Protruding-mouth, RNA in situ) PMID:17045851
- mir133b (microRNA 133b): (Adult, RNA in situ) PMID:21447094
- mpz (myelin protein zero): (Adult, immunohistochemistry) PMID:21452240
- oprd1b (opioid receptor, delta 1b): (Adult, RNA in situ) PMID:17170080
- oprk1 (opioid receptor, kappa 1): (Adult, RNA in situ) PMID:16842913
- pcdh17 (protocadherin 17): (Adult, RNA in situ) PMID:25612302
- pcdh19 (protocadherin 19): (Adult, RNA in situ) PMID:25612302

Structure: dorsal horn spinal cord
Identifier: ZFA:0000649
Synonyms: cornu dorsale; dorsal horn
Parent terms: is a anatomical entity; is a multi-tissue structure; part of spinal cord
